Regulator: MYT1 (myelin transcription factor 1)
Species: Homo sapiens
Database: RegNetwork

Targets (2):
PLK1, CDK1
